Organism: Homo sapiens
Source: Harmonizome dataset Pathway Commons Protein-Protein Interactions
Set type: interacting protein
Association: protein-protein associations from low-throughput or high-throughput protein-protein interaction data
Measurement: association by data aggregation

Genes (918):
EIF3I, MED30, MAPK3, COPG1, RPL23A, YWHAQ, MMS19, CIAO1, H4C6, OTOP2, RAB5C, SEPTIN2, HADHB, FIG4, SMARCC1, STAT1, IPO5, ATP2A2, DNAJB1, COPS7B, ZNF281, RAB10, MAPK8, CYFIP1, XPOT,
KDM1B, OGT, PTP4A3, KPNB1, CLIC2, DNAJB6, PICALM, AP1B1, TAB1, POLR2I, MED31, SEC24C, PSMC1, CAPZA1, EIF5B, NDUFS1, POLR2A, ITGA4, RPL35, CCT8, TRRAP, ANPEP, KRT5, LASP1, DDX1,
H1-5, MYO9A, CASP3, HNRNPDL, PSMC3, USP15, ATP5F1C, SUPT5H, PSME3, EIF4A1, RPS26, ARRB1, ACTBL2, YWHAB, ARL2, STON2, AKR1C1, HSPG2, ELL2, QKI, SNRNP70, CCN1, PSMD2, HDAC2, SNU13,
GANAB, LRPPRC, ABCB7, MED25, USP39, NOP58, GAPDH, MED11, COPS8, TPR, VPS35, SSR4, PLCD3, GTF3C1, PFKFB2, RPS23, SMC2, EP400, CNOT1, NDUFV2, ASAH1, MRPS34, DNM2, ERCC3, PRPF19,
COMT, ACTG1, HNRNPA0, PLOD2, GNAI3, PSME4, TFRC, ANAPC5, MX1, MSH2, POLR2J, PSMA5, ASF1A, NACA, PPP6C, TARDBP, RSU1, AKAP8, HSPA1L, MED28, HASPIN, CCNC, ANAPC1, CLTA, MYC,
DHX30, SMARCA5, NEK6, IGF2BP1, SEC23A, EFTUD2, LDHB, PRPF6, CBS, EEF1G, MRPL13, ANAPC2, RPL28, ANXA7, AFF4, SNAP23, IRAK1, ESYT2, SLC7A9, ATP5MF, MED20, SCRIB, RPL27A, RPS16, PRMT5,
SMC4, GTF2I, RPL6, MED15, PSMD3, SUCLG1, RPS24, STRN3, XRCC6, SPTLC1, IGF2BP3, NEK9, COG1, TTC39B, MYCBP, CCT6A, DDB1, CACYBP, U2AF1, TCOF1, GSTK1, ILF3, CLTCL1, PFKM, LAP3,
UBXN1, GART, RPS27, FOXK2, IDH3A, SLC25A3, AHCTF1, NOL8, PRPF4, PUF60, AP2A1, ZNF121, NDUFA5, GPA33, PDCD6, SOX2, PDIA4, MDN1, ELMO1, ARPC4, EEF2, MOGS, ALDH18A1, DHCR7, FDFT1,
PELP1, RPL8, SRSF3, AFDN, MYO5C, RUVBL2, ST13, EXOC4, PSMC6, HMGB2, MED14, SET, UBE2N, FAU, TUBA4A, ACSL4, PTER, LONP1, GPN1, H2BC13, PSMD4, SERPINB1, CAND2, MSH3, RFC3,
EMG1, WDR11, ASXL2, DYNC1H1, MED13, CCT4, NPM1, C1QBP, CDK19, NCBP1, POLR2G, TPM3, TUBG1, DDX18, IDH3B, TLN1, UBA1, SQOR, RPL38, NOLC1, TUBB6, MCM2, PRDX1, FLNC, CSNK2B,
EPN1, ENO1, NUP210, IDH3G, MYH14, SQSTM1, NDUFA8, TTC27, TFAM, PPP2R1A, PRKDC, PRP4K, COXFA4, NARS1, MYO1C, EEF1B2, LRRC59, PTGES2, RFC5, CORO1C, RPL31, PSMD13, HIGD1A, CBX3, SEC23B,
ARFGEF2, MAP4, CPSF7, RBM39, CSNK2A1, PSMA4, SMCHD1, UBR7, OLA1, MROH1, VAC14, CHD9, NUMA1, ARF6, PPID, GAR1, TMPO, HSP90AB1, FERMT3, HELLS, PSMA3, AKAP8L, MED27, MED22, SRSF1,
COG4, RPS20, UBR5, P4HA1, DNALI1, RPS7, PHLDA3, CPNE1, STX4, RFC2, VPS26A, KPNA4, ATP5F1B, H2AZ2, MPP1, DIAPH1, FLOT1, EEF1A1, PIP4K2C, DDX21, PPIB, PLOD1, PLS1, SF3B1, AHNAK,
FEN1, VPS28, MYBBP1A, CELF2, CLTC, LCP1, PSMB4, MED10, ACTA2, MED6, PPIA, MYL6B, FBL, RPL36, CMSS1, LTN1, ARL1, PAFAH1B2, KARS1, COPS6, SMN2, SUCLA2, SNRPD3, COPS5, RPA2,
HAT1, LMNA, NEDD8, PRDX3, CIAO2B, IPO13, RACK1, DDX47, CLTB, OXSR1, NTPCR, NDUFS2, POLD1, PLEK2, SUPT16H, SLC25A6, FOXK1, PSMB1, EHD1, MED19, FUS, SNRPE, C11orf58, EGFR, BROX,
SARS1, MED18, NXF1, NAA15, POLR2F, SRI, CCT2, RPN1, RPL14, SSB, DSTN, RAF1, SRSF9, EIF4ENIF1, HNRNPM, RSL1D1, SRP68, PLAA, HSPH1, GNE, NUP155, TNPO1, IMP3, DIMT1, KRT31,
HADHA, IQGAP1, SKIC8, SRP14, RANBP2, PI4KA, MRPS23, MED4, G6PD, ACOT13, LGALS1, ARF1, EPB41, COPB1, NOC4L, VSNL1, UNC45A, DNAJC9, GSTO1, HSPA9, SERPINB6, RBBP4, ACIN1, SF1, GLUD1,
HSPB1, CCDC22, CKAP5, RAE1, MYL6, RPL5, HNRNPH2, ACOT8, STOM, LRRC4, PRDX6, PDCD5, ARHGEF2, ARCN1, NUCLEOLIN, VCL, EMD, CHD4, MYO1B, RPL21, KIF5B, DNAAF5, PFKL, CAP1, PPM1G,
IGF2R, POLR2D, PHB1, ACTB, RAC2, SLC25A12, SLC3A2, YBX1, NDUFA9, STAT3, MPHOSPH10, COG6, ARF4, ACSS2, H3-4, CA9, KPNA2, NOP56, XPO5, PDIA6, ACACA, H2AC1, SEC22B, TRMT112, CCT5,
PTBP1, ATP1A1, HMGA1, PSMC4, MYH9, RAP2B, PCBP1, FBXW7, SF3A3, ANXA2, PPT1, COPG2, POLR2L, PDLIM5, DRG1, TKT, EIF3E, FLOT2, AGO2, KRT1, MED8, CKMT1A, MED12, TP53I3, MDM2,
YWHAE, MAPRE1, ALYREF, NUP133, STXBP3, MED24, ST13P4, CAPG, FNTB, TTN, PSMD11, ASS1, NUP205, MED13L, COASY, GDI2, GCDH, PYGB, GTF3C2, MAX, DHX15, SLIT2, DDX31, TNRC6B, RANBP6,
BZW2, VAPA, CAPZA2, MED17, TMEM33, TRAP1, MYL4, ZBTB9, NDUFA2, POLR2H, TARS1, PDCD10, LSM12, NECAP2, RANGAP1, TRMT1L, DICER1, PSMA7, COPS2, PNN, PGK1, CUL3, NAP1L1, KRT10, MRPS28,
ALDH1B1, CLIC5, TALDO1, POLR2C, MYO1E, RPL12, PDAP1, POLE, PA2G4, UBQLN1, YTHDF2, PELO, ETFA, TUBGCP2, FANCI, ELAVL1, CUL2, MED9, KRT2, U2SURP, MED26, DTYMK, FUBP1, PSMA6, CDK8,
NCKAP1, YWHAZ, EPB41L2, KANK2, PDIA3, ECPAS, RNH1, PRKCA, ANP32B, RTCB, CPSF6, EIF3B, FARSB, ZYX, CCT3, BMP2K, HACL2, BAG2, RPN2, ACTR3, SNX2, GDI1, MED1, MSN, CES2,
BZW1, H2BC12L, IQGAP3, RCC1, MYO1F, TRIM28, PLK1, NONO, HNRNPF, BAP1, RAB5B, SLC25A1, ZCCHC10, H3C2, RTRAF, RPL23, RPL13A, RAB35, SNRNP200, CBX1, COPB2, GTF3C3, PFKP, CHTF18, HDAC6,
UBR2, MAPKAP1, DDX20, TCP1, NDUFS3, FANCD2, HNRNPK, TTC9C, RBBP7, ANXA1, UBTF, PSMB2, QARS, APOBEC3C, TUBB4B, MYO9B, PSMB5, UBC, DDX3X, BRF2, CEBPD, IQGAP2, CORO1B, AIMP1, AP2A2,
PSMG2, NHP2, IDI1, RPP30, IPO9, BCR, MAP7, RAC1, SUMO1, ITGA5, PHGDH, ARHGAP1, RALY, EIF5, PGAM5, TRIM26, TTLL12, EIF4B, ATP6V1H, TPT1, ERLIN2, KIDINS220, ACTN4, RNGTT, MCM3,
PLIN3, SKP1, NAT10, AGR2, AP2B1, NAPG, GMPS, POLR2B, COPZ1, RPL4, HEATR1, DSP, POLR1C, SGTA, MED16, GTPBP4, PTPN14, RPL7, PSMC2, SAR1A, FSCN1, NADSYN1, PLOD3, PTGES3, APP,
RNF2, MYH11, SYNCRIP, ABCF1, RPL15, UBE2O, RPL29, NAPA, MARS1, RAP1B, MACF1, LDHA, SLC30A7, ASF1B, DCTN2, GTF3C4, BABAM2, PRPS2, LGALS4, COPS7A, ANAPC7, ANKHD1, MCM7, SCP2, SNRPA,
YWHAG, SGK1, EPS15, COPE, KLC4, KRT18, SRP72, OAT, MVB12A, PSMA2, SPTAN1, STIP1, H2BC11, ACTN1, LRBA, ITGB1, IPO7, SMG1, OSBP, TYSND1, ARHGDIB, DDX50, GLRX3, MINPP1, MCM6,
CDK1, PDHB, ESYT1, OXA1L, SPAG5, HCFC1, CLNS1A, ARHGEF1, XPO7, CFL1, BPNT1, ANKRD17, COPS3, PSMA1, SEC61A1, SEC61B, DPM1, PDXK, EIF3F, SPTBN1, PLA2G4A, XRCC5, NEDD4, YES1, CEPT1,
RPS10, SNRPD1, TK1, RAN, RAB11B, EZR, H3-3A, EIF3K, FN1, GCN1, NUP153, NASP, CDAN1, AASS, AHCYL2, HDAC1, ANXA11, RPS15, SMAP2, ITGAV, MED29, EIF4H, SEPTIN7, PKM, SND1,
PRMT1, IPO8, FASN, SHOC2, RAB11A, PCNA, FBXW8, RUVBL1, RNPS1, RBM10, SIRT7, AIMP2, PPP2CA, ELP1, ATP1A3, UBE3C, ASXL1, HSPA1B, ARPC3, CHAF1B, SLC25A13, SNRPB, GLMN, SIPA1, AP2M1,
AGO3, HUWE1, SUMO2, RPA1, IRS4, SSBP1, VAV2, XPO1, MRTO4, CDC23, EIF2S3, MRPS6, DDX6, RPL10A, MSH6, LUC7L3, FLNA, MYH10, XRN1, UBE2L3, CNN2, RPLP2, SLC25A5, TOP1, IGF2BP2,
TKFC, WDR77, EFHD2, TARBP2, HDDC2, MED23, DNAJA2, VASP, DAB2, CD9, HMGB1, CAND1, DNAJA3, FLNB, RPL24, COPA, SERBP1, PRKCB, ILK, SUB1, PSMG1, TOP2A, PSMB3, RPAP2, MED7,
AARS1, CAPZB, CHAF1A, COPS4, RAB7A, DDX52, SEPTIN9, CUL4A, MYO6, DNAJA1, POLR2E, KNTC1, ATP6V1B2, ALDOA, TAGLN2, RPS25, CSE1L, ACTL6A, ATP5F1A, DLD, ZW10, BAG6, SLC25A11, DDX39B, IMPDH2,
UBE2M, YWHAH, STARD10, PAICS, PPP1CA, MDH2, AP3S1, HSPA5, MED21, ACLY, RCC2, RBM12, PPIG, MYL12B, TGM2, HSPD1, GALE, MRPS22

Set: IPO4
importin 4.  (NCBI Entrez Gene Database, 79711)
Link: http://www.ncbi.nlm.nih.gov/gene/79711
